Organism: Homo sapiens
Source: Harmonizome dataset GO Biological Process Annotations
Set type: biological process
Association: gene-biological process associations from curated gene annotations
Measurement: association by literature curation

Genes (15):
BMP7, HEYL, SMAD4, OSR1, ISL1, NCKAP1, TWIST1, SOX9, TBX2, SMAD2, SMAD3, BMP2, NOTCH1, TBX20, HEY1

Set: mesenchyme morphogenesis
The process in which the anatomical structures of a mesenchymal tissue are generated and organized. A mesenchymal tissue is made up of loosely packed stellate cells. (Gene Ontology, GO_0072132)
Link: http://amigo.geneontology.org/amigo/term/GO:0072132
